iModulon: SigB-2 iModulon
Species: Bacillus subtilis 168
Database: iModulonDB, dataset modulome
Regulator: SigB
Category: Stress Response
Overlap with the known regulon: precision 70%, recall 18%
Method: independent component analysis of an RNA expression compendium
Expression variance explained: 1.38%

Member genes:
- yaaI (BSU_00170): unknown [Secondary metabolite biosynthesis, transport, and catabolism]
- cypC (BSU_02100): fatty acid beta-hydroxylating cytochrome P450, protection against paraquat stress [Secondary metabolite biosynthesis, transport, and catabolism]
- ycbP (BSU_02590): unknown [Function unknown]
- ycdF (BSU_02830): unknown [Lipid transport and metabolism]
- ycdG (BSU_02840): unknown [Carbohydrate transport and metabolism]
- ydaD (BSU_04190): unknown [Lipid transport and metabolism]
- ydaE (BSU_04200): lyxose isomerase [Function unknown]
- ydaP (BSU_04340): putative pyruvate oxidase [Amino acid transport and metabolism]
- ydaS (BSU_04370): unknown [Function unknown]
- ydaT (BSU_04380): unknown [Function unknown]
- gsiB (BSU_04400): general stress protein [Function unknown]
- ydbD (BSU_04430): unknown [Inorganic ion transport and metabolism]
- ydzM (BSU_05099): conserved phage protein of unknown function
- yddT (BSU_05100): putative exported phage protein
- yflT (BSU_07550): unknown [Function unknown]
- yfkM (BSU_07850): glyoxalase III-like enzyme [Function unknown]
- yhcM (BSU_09140): unknown [Function unknown]
- yhcW (BSU_09240): unknown [Function unknown]
- yhcX (BSU_09250): unknown [Transcription]
- ygxB (BSU_09390): unknown [Cell wall/membrane/envelope biogenesis]
- yhdF (BSU_09450): unknown
- yhxD (BSU_10430): unknown [Lipid transport and metabolism]
- yjgB (BSU_12150): unknown [Function unknown]
- yjgC (BSU_12160): formate dehydrogenase [Energy production and conversion]
- yjgD (BSU_12170): unknown [Function unknown]
- ohrB (BSU_13160): unknown
- ykzN (BSU_13169): unknown
- ykzB (BSU_13320): unknown [Function unknown]
- ymzB (BSU_17240): unknown [Function unknown]
- yocB (BSU_19150): unknown [Function unknown]
- yonT (BSU_21000): toxin
- yomL (BSU_21320): conserved exported protein of unknown function; phage SPbeta
- youB (BSU_21329): conserved phage protein of unknown function; phage SPbeta
- bofC (BSU_27750): forespore regulator of the sigma-K checkpoint [Function unknown]
- ysnF (BSU_28340): unknown [Function unknown]
- BSU_28509: CDS C-terminal fragment
- ytzB (BSU_29870): unknown [Function unknown]
- yuzA (BSU_31380): unknown [Function unknown]
- yuxJ (BSU_31480): unknown [Amino acid transport and metabolism]
- yumB (BSU_32100): unknown
- yvgO (BSU_33410): unknown [Function unknown]
- opuCD (BSU_33800): glycine betaine/carnitine/choline/arsenobetaine/arsenocholine [SW|ABC transporter]
- opuCC (BSU_33810): glycine betaine/carnitine/choline/arsenobetaine/arsenocholine [SW|ABC transporter] (binding protein)
- opuCB (BSU_33820): glycine betaine/carnitine/choline/arsenobetaine/arsenocholine [SW|ABC transporter]
- opuCA (BSU_33830): glycine betaine/carnitine/choline/arsenobetaine/arsenocholine [SW|ABC transporter] (ATP-binding protein)
- yvbG (BSU_33850): unknown [Intracellular trafficking and secretion]
- csbD (BSU_36670): unknown
- ywiE (BSU_37240): minor cardiolipin synthetase
- ywzA (BSU_38180): unknown
- yxzF (BSU_38610): unknown [Function unknown]
- katX (BSU_38630): catalase (major catalase in spores)
- aldY (BSU_38830): aldehyde dehydrogenase (NAD)
- yxiS (BSU_39040): unknown [Function unknown]
- katE (BSU_39050): catalase 2
- rocD (BSU_40340): ornithine transaminase [Amino acid transport and metabolism]
- yycD (BSU_40450): unknown [Function unknown]
